Phenotype: heart atrium hypoplasia
Species: Mus musculus
Database: Mouse Genome Informatics, Mammalian Phenotype annotations of single-gene genotypes
Description: decrease in the number of normal cells in normal arrangement in the heart atrium, typically resulting in decreased size
Identifier: MP:0004055
Synonyms: atria hypoplasia; cardiac atrial hypoplasia; hypoplastic atria
Parent terms: is a decreased heart atrium size
Child terms with annotated genes: atrium myocardium hypoplasia (1); heart left atrium hypoplasia (3)

Genes whose perturbation gives this phenotype (7):
- Tbx5 (T-box 5): Tbx5<tm1Jse>/Tbx5<tm1Jse> PMID:16870172
- Has2 (hyaluronan synthase 2): Has2<tm1Jam>/Has2<tm1Jam> PMID:10930438
- Grk2 (G protein-coupled receptor kinase 2): Grk2<tm1Mca>/Grk2<tm1Mca> PMID:8917529
- Nipbl (NIPBL cohesin loading factor): Nipbl<Gt(RRS564)Byg>/Nipbl<+> PMID:19763162
- Hexim1 (hexamethylene bis-acetamide inducible 1): Hexim1<tm1Maqs>/Hexim1<tm1Maqs> PMID:15172687
- Pard3 (par-3 family cell polarity regulator): Pard3<tm1.1Shoh>/Pard3<tm1.1Shoh> PMID:16510507
- Smg9 (SMG9 nonsense mediated mRNA decay factor): Smg9<tm1b(EUCOMM)Wtsi>/Smg9<tm1b(EUCOMM)Wtsi>

Further genes annotated to more specific terms (3):
- Carm1 (coactivator-associated arginine methyltransferase 1)
- Fgfr2 (fibroblast growth factor receptor 2)
- Ntf3 (neurotrophin 3)
